HYPERTRICHOSIS, CONGENITAL GENERALIZED
Homo sapiens, DisGeNET, all sources

UMLS: C1855900
Class: Disease or Syndrome

Score 0.3 or more (1):
SOX3

Score 0.1 to 0.3 (4):
KMT2A, SMC1A, ABCC9, ABCA5

Score below 0.1, mostly text-mined (20):
HTC2, BCL2, AFP, AKT2, CCND1, BDNF, BRCA1, ERBB2, FGF13, FGFR1, GATA4, GDNF, KDR, BRD2, SNAP25, SOX2, STAR, STAU1, MDC1, CD24
